regulation of sister chromatid segregation
Homo sapiens, Harmonizome dataset GO Biological Process Annotations 2015

Any process that modulates the frequency, rate or extent of sister chromatid segregation. (Gene Ontology, GO_0033045)

Link: http://amigo.geneontology.org/amigo/term/GO:0033045
Set type: biological process

Genes (44):
- ANAPC1 (anaphase promoting complex subunit 1)
- ANAPC10 (anaphase promoting complex subunit 10)
- ANAPC11 (anaphase promoting complex subunit 11)
- ANAPC2 (anaphase promoting complex subunit 2)
- ANAPC4 (anaphase promoting complex subunit 4)
- ANAPC5 (anaphase promoting complex subunit 5)
- ANAPC7 (anaphase promoting complex subunit 7)
- APC (APC regulator of Wnt signaling pathway)
- ATM (ATM serine/threonine kinase)
- BECN1 (beclin 1)
- BUB1 (BUB1 mitotic checkpoint serine/threonine kinase)
- BUB1B (BUB1 mitotic checkpoint serine/threonine kinase B)
- BUB3 (BUB3 mitotic checkpoint protein)
- CDC16 (cell division cycle 16)
- CDC20 (cell division cycle 20)
- CDC23 (cell division cycle 23)
- CDC26 (cell division cycle 26)
- CDC27 (cell division cycle 27)
- CENPF (centromere protein F)
- CIT (citron rho-interacting serine/threonine kinase)
- CSNK2A1 (casein kinase 2 alpha 1)
- CSNK2A2 (casein kinase 2 alpha 2)
- CUL3 (cullin 3)
- DLGAP5 (DLG associated protein 5)
- ESPL1 (extra spindle pole bodies like 1, separase)
- FBXO5 (F-box protein 5)
- KLHL22 (kelch like family member 22)
- MAD1L1 (mitotic arrest deficient 1 like 1)
- MAD2L1 (mitotic arrest deficient 2 like 1)
- MAD2L2 (mitotic arrest deficient 2 like 2)
- NSMCE2 (NSE2 SUMO ligase component of SMC5/6 complex)
- PLK1 (polo like kinase 1)
- PSMG2 (proteasome assembly chaperone 2)
- PTEN (phosphatase and tensin homolog)
- RB1 (RB transcriptional corepressor 1)
- SMC5 (structural maintenance of chromosomes 5)
- STIL (STIL centriolar assembly protein)
- TEX14 (testis expressed 14, intercellular bridge forming factor)
- TPR (translocated promoter region, nuclear basket protein)
- TTK (TTK protein kinase)
- UBE2C (ubiquitin conjugating enzyme E2 C)
- UBE2D1 (ubiquitin conjugating enzyme E2 D1)
- UBE2E1 (ubiquitin conjugating enzyme E2 E1)
- ZNF207 (zinc finger protein 207)
